Gene list: Paliperidone
Species: Homo sapiens
Database: Harmonizome dataset DrugBank Drug Targets
Link: http://www.drugbank.ca/drugs/DB01267
Set type: drug
Association: protein-drug associations by manual literature curation
Measurement: association by literature curation

Genes (17):
ADRA1A, ADRA1B, ADRA2A, ADRA2B, ADRA2C, CYP2D6, CYP3A4, CYP3A5, DRD1, DRD2, DRD3, DRD4, HRH1, HTR1A, HTR1D, HTR2A, HTR2C
